# negative regulation of N-terminal protein palmitoylation (GO:0060262)

Organism: Homo sapiens
Source: miEAA, GO Annotations indirect mature

microRNAs (1):
hsa-miR-335-5p
